Organism: Drosophila melanogaster
Source: Gene Ontology annotations
Aspect: biological process
Evidence codes: IMP mutant phenotype

Genes annotated directly (5):
- Abi (Abelson interacting protein): involved in, IMP PMID:26903538
- Lar (Leukocyte-antigen-related-like): involved in, IMP PMID:28292425
- kug (kugelei): involved in, IMP PMID:26903538; IMP PMID:28292425
- spoon (spoonbill): involved in, IMP PMID:17492752
- Cyfip (Cytoplasmic FMR1 interacting protein): involved in, IMP PMID:26903538

GO term: centripetally migrating follicle cell migration
The cell migration process in which a follicle cell migrates as part of an epithelial sheet between the nurse cells and the oocyte. At the end of migration, they cover the anterior of the oocyte.
Identifier: GO:0060269
Parent terms: is a follicle cell of egg chamber migration
